Organism: Homo sapiens
Source: Comparative Toxicogenomics Database

Marker or mechanism genes (9):
- IL1B (interleukin 1 beta): PMID 18277951
- IL1A (interleukin 1 alpha): PMID 10431976
- MPO (myeloperoxidase): PMID 11996850
- PTGS2 (prostaglandin-endoperoxide synthase 2): PMID 15650120
- IL6 (interleukin 6): PMID 10431976, 18277951
- NOS2 (nitric oxide synthase 2): PMID 15650120
- POMC (proopiomelanocortin): PMID 2968671
- IL10 (interleukin 10): PMID 18277951
- TNF (tumor necrosis factor): PMID 18277951

Disease: Burns
Identifier: MESH:D002056
